# mitochondrial respiratory chain complex i

Organism: Homo sapiens
Source: Harmonizome dataset COMPARTMENTS Text-mining Protein Localization Evidence Scores
Set type: cellular component
Association: protein-cellular component associations from automated text-mining of biomedical literature
Measurement: association by text-mining

A protein complex located in the mitochondrial inner membrane that forms part of the mitochondrial respiratory chain. It contains about 25 different polypeptide subunits, including NADH dehydrogenase (ubiquinone), flavin mononucleotide and several different iron-sulfur clusters containing non-heme iron. The iron undergoes oxidation-reduction between Fe(II) and Fe(III), and catalyzes proton translocation linked to the oxidation of NADH by ubiquinone. (Gene Ontology, GO_0005747)

Genes (46):
- NDUFA13 (NADH:ubiquinone oxidoreductase subunit A13)
- NDUFS4 (NADH:ubiquinone oxidoreductase subunit S4)
- SLC5A3 (solute carrier family 5 member 3)
- SLC22A4 (solute carrier family 22 member 4)
- NDUFB6 (NADH:ubiquinone oxidoreductase subunit B6)
- COXFA4 (cytochrome c oxidase associated subunit FA4)
- NDUFA1 (NADH:ubiquinone oxidoreductase subunit A1)
- NDUFA9 (NADH:ubiquinone oxidoreductase subunit A9)
- PLIN5 (perilipin 5)
- HTR2A (5-hydroxytryptamine receptor 2A)
- NDUFS2 (NADH:ubiquinone oxidoreductase core subunit S2)
- NKX2-5 (NK2 homeobox 5)
- GDAP1 (ganglioside induced differentiation associated protein 1)
- YJU2B (YJU2 splicing factor homolog B)
- NDUFS3 (NADH:ubiquinone oxidoreductase core subunit S3)
- IMPA1 (inositol monophosphatase 1)
- NR3C2 (nuclear receptor subfamily 3 group C member 2)
- NOX4 (NADPH oxidase 4)
- DECR1 (2,4-dienoyl-CoA reductase 1)
- NDUFS7 (NADH:ubiquinone oxidoreductase core subunit S7)
- GLRX (glutaredoxin)
- CS (citrate synthase)
- MTERF1 (mitochondrial transcription termination factor 1)
- CASP3 (caspase 3)
- RCC1 (regulator of chromosome condensation 1)
- PARK7 (Parkinsonism associated deglycase)
- ELAVL3 (ELAV like RNA binding protein 3)
- KCNA5 (potassium voltage-gated channel subfamily A member 5)
- EDN1 (endothelin 1)
- PNPLA2 (patatin like domain 2, triacylglycerol lipase)
- NDUFA5 (NADH:ubiquinone oxidoreductase subunit A5)
- NDUFS6 (NADH:ubiquinone oxidoreductase subunit S6)
- LRRK2 (leucine rich repeat kinase 2)
- RASA1 (RAS p21 protein activator 1)
- AIFM1 (apoptosis inducing factor mitochondria associated 1)
- PLIN1 (perilipin 1)
- CAT (catalase)
- LIPE (lipase E, hormone sensitive type)
- PLIN2 (perilipin 2)
- FXN (frataxin)
- CYBA (cytochrome b-245 alpha chain)
- ATIC (5-aminoimidazole-4-carboxamide ribonucleotide formyltransferase/IMP cyclohydrolase)
- COX5A (cytochrome c oxidase subunit 5A)
- IFNB1 (interferon beta 1)
- SOD2 (superoxide dismutase 2)
- GATA4 (GATA binding protein 4)
